Gene list: Tumor Lysis Syndrome
Species: Homo sapiens
Database: Harmonizome dataset CTD Gene-Disease Associations
Link: http://ctdbase.org/detail.go?type=disease&acc=MESH:D015275
Set type: disease
Association: gene-disease associations by manual literature curation
Measurement: association by literature curation

Genes (36):
- UOX (urate oxidase (pseudogene))
- CASP3 (caspase 3)
- BCL2 (BCL2 apoptosis regulator)
- TP53 (tumor protein p53)
- CASP8 (caspase 8)
- H2AX (H2A.X variant histone)
- BCL2L1 (BCL2 like 1)
- BAX (BCL2 associated X, apoptosis regulator)
- TNFRSF10B (TNF receptor superfamily member 10b)
- PARP1 (poly(ADP-ribose) polymerase 1)
- FAS (Fas cell surface death receptor)
- CASP9 (caspase 9)
- CDKN1A (cyclin dependent kinase inhibitor 1A)
- XIAP (X-linked inhibitor of apoptosis)
- DIABLO (diablo IAP-binding mitochondrial protein)
- CDKN1B (cyclin dependent kinase inhibitor 1B)
- BTG2 (BTG anti-proliferation factor 2)
- RRM2B (ribonucleotide reductase regulatory TP53 inducible subunit M2B)
- BTG3 (BTG anti-proliferation factor 3)
- TNF (tumor necrosis factor)
- AKT1 (AKT serine/threonine kinase 1)
- MAPK1 (mitogen-activated protein kinase 1)
- S100P (S100 calcium binding protein P)
- BIRC3 (baculoviral IAP repeat containing 3)
- XRCC5 (X-ray repair cross complementing 5)
- GDF15 (growth differentiation factor 15)
- ISG15 (ISG15 ubiquitin like modifier)
- SFN (stratifin)
- MCL1 (MCL1 apoptosis regulator, BCL2 family member)
- MDM2 (MDM2 proto-oncogene)
- FYN (FYN proto-oncogene, Src family tyrosine kinase)
- ABCG2 (ATP binding cassette subfamily G member 2 (JR blood group))
- ABCB1 (ATP binding cassette subfamily B member 1)
- BID (BH3 interacting domain death agonist)
- CCNA2 (cyclin A2)
- CDK2 (cyclin dependent kinase 2)
